# Cyclovirus TN18 replication-association protein (gene: rep)

Organism: Homo sapiens
Source: Enrichr library Virus-Host PPI P-HIPSTer 2020
Set type: human proteins that interact, or are predicted to interact, with a virus or viral protein
Resource: http://phipster.org/

Genes (38):
STAT1 ATM APP YWHAE PSMC1 ELAVL1 CFTR TAP2 YWHAZ B2M VCP FN1 PKM STAT3 RUVBL1 YWHAH UBC MSN EZR SUMO1 YWHAG PFAS YWHAQ RAD23B VCAM1
CSNK2A1 NPM1 SQSTM1 EGFR UBD SUMO2 SFN TRIM28 DYNLL1 SRC TARS1 GRB2 YWHAB
